# Cholesterol, LDL

Organism: Homo sapiens
Source: Enrichr library PhenGenI Association 2021
Set type: genes mapped to variants associated with a trait
Resource: https://www.ncbi.nlm.nih.gov/gap/phegeni

Genes (1190):
TGIF1, MED12L, FAM163A, RPL38P3, SLCO1B3, AR, TXNL4B, ATP11B, MUSK, ZFHX3, ERCC3, RGS18, NEBL, DDX1, FSTL5, PKHD1, MIR5007, CCDC192, EN1, EBF1, ASS1P14, FMNL1, CYCSP52, COPS5P1, MAFB,
MGMT, RORB, RYR3, NCSTNP1, MTCO3P1, ZNF521, MATN1, PDGFD, ASS1P10, LGALSL, GALR1, MTND2P9, AKR1B1P5, LINC00870, MIR3141, BLOC1S3, PDLIM5, RPS26P51, MTARC1, SQOR, DNM2, EPHB1, ARSG, DAOA-AS1, TRIB1,
BCL3, RIOK3P1, SLC7A8, ANGPTL8, LINC01029, DICER1-AS1, ST3GAL4, RAPGEF6, IGSF5, TRPC5OS, ZC3H11B, ATP6V1G1P7, GUSBP8, SSU72P1, SUGT1P3, HMGN1P17, PFAS, CYP7A1, RPL8P4, GALC, EFCAB13, NKAP, STXBP4, RYBP, PKNOX1,
GABRA2, LDAH, LRRC7, MIR6082, PLEKHA7, GSTM5P1, RPA3, RASSF10, DNAJC3-DT, LOC101927849, MIR7849, ALDH1B1, LOC101928964, PA2G4P2, LRRN2, ZNF208, ZNF366, PCP4, RPL21P62, SYTL2, MCPH1, UBR5, HMGCLL1, ARL6IP1P3, ROBO2,
CERT1, RPL10P1, DOCK7, UGT1A1, RNU7-65P, RIMKLBP2, HSPE1P1, CNEP1R1, ATOSA, NLGN1, FDFT1, CCDC71L, OR2A25, PIGV, UGT1A4, ODF2L, DDX18, CFAP20, RNU5E-7P, C19orf38, CENPC, KDM5B, CPSF2, RPS27P21, SESN3,
PHACTR1, WFDC13, ATG3P1, LINC01080, HSD17B3, IRF2BP2, LINC01619, SYT17, CLDN16, RNA5SP431, TRHDE, PTH2R, HPRT1P2, PUS7P1, CELSR2, RPL41P5, RPL39P21, DGKH, FGFR3P2, ABCA6, RPL7AP40, SMTN, RPL21P16, MIR4639, CSNK1G3,
TFCP2, NBPF7P, GLYATL3, ST20-MTHFS, NFIA, FRMD3, RPS19P6, PTPRK, VN1R73P, HAVCR1, MIR378J, HMGB3P3, HSPA4L, CELF6, SALL4P6, NMNAT1P2, MTND5P3, FRK, RPS23P3, FDPSP1, VLDLR, SLC1A3, NXPE1, LRRTM1, HNRNPD,
SLX4IP, PPP1R1AP2, MYLIP, SEMA3C, PCDH9, RNA5SP264, ZDHHC18, CDK4P1, FADS3, MYRF, RPH3A, TMEM14EP, LINC00184, ACOX3, KRT18P50, MIR4458, ATF2, MSC-AS1, MIR4422, SUGP1, PRKCA, LUZP2, NUF2, UMAD1, MRPL42P2,
PHLDA1, FBXO15, NKX6-1, LINC01124, RPL31P4, RNF130, RPSAP48, ARRDC4, ATP5MGP4, SSR1P2, GOLGA8S, MIR4289, ISX, LINC01010, C1D, OPRM1, ZNF274, WWOX, MIR4660, PDE5A, RPL29P26, MMP15, CEMIP, SUMF1, RPL18AP17,
CLIC4P2, MAPRE2, LINC00351, NSMCE2, L3MBTL3, HNF4GP1, MTMR7, RNA5SP337, TXNL1P1, MAF, ARIH1, MIR942, RAD1P2, RPS9P3, TPTE2P5, MAGI2, KSR2, SLC28A3, B3GLCT, RASIP1, MACROH2A2, RALA, LINC01247, GTF3AP5, NYNRIN,
RNA5SP484, UBBP2, LOC101929484, TRR-TCT4-1, LINC00347, UBL5P1, GALNT12, SEMA5A, SVIL, THAP12P9, HS3ST4, TAFA2, DCDC1, CEP83-DT, SLC25A51, CUX2P1, SMARCAD1, ALK, LOC401478, RPS3P7, RPS6P13, CSN1S1, KRT8P22, CDH2, SLC6A1-AS1,
RBM26, MTND4P25, LINC00615, YRDCP1, MIR587, PGAM5P1, TSPAN5, EPHA7, SEPTIN2P1, MTND5P17, MIR320D2, ADRA1B, SPMIP3, NAA35, THSD7B, PITRM1-AS1, NXPH1, BBS9, SERPINE2, LINC02903, RBMXP1, RNU6ATAC5P, MROH7, POMGNT2, UBQLN4P2,
ACTRT2, NUDT6, KLHL29, KLF6, SEMA6D, SLC8A1, HEXIM2, DNAH11, RALYL, GSDMC, MSL1, HAAO, VN1R55P, SDC4, SINHCAF, ELOBP3, NAMPT, RPL21P112, PVT1, TBX18, RNA5SP63, TOP1, BBOX1, NR3C2, FUNDC2P2,
WDFY1, ABCG2, RNY5P3, GOT2P1, RPL7AP58, LOC101928135, TMEM144, HSP90AA4P, RPL15P15, MED6, CCDC150, RPL27AP5, FKBP7, TDGP1, TAS2R1, NTRK2, PTPRG, SLC25A5P8, TNFAIP8, LINC01049, MIR548AV, SKP1P2, GCSAML, FN1, ST6GALNAC5,
RGS7, LOC101927592, BANF2, PLEC, RXFP1, GABRA6, HLA-DQB1, VTI1A, RNA5SP220, UGT1A3, SLC24A4, LOC101929028, RBMS3, LPIN2, MED6P1, PTEN, PPP2R3A, ADGRL2, SCUBE1, GLIS3, FAM9C, MIR548AE1, LINC02694, HNRNPA1P67, FCRL5,
LRRC3B, IGSF11, NAA25, SPTLC3, RNA5SP489, SEC11B, DDX6P2, DTNBP1, OSBPL6, LOC730100, YWHAQ, ABCA1, HMGCR, YBX3, RNU1-14P, HPGDS, LINC02915, MAU2, GTSCR1, CDR1, SLC16A11, SLC16A10, C5orf15, HNRNPA1P46, RSBN1L,
CICP18, MIR148A, ITPKA, MIR4431, BRAP, DBIP2, RIOK2, ADAMTSL1, ZNF518A, LINC00907, MIR302B, ANXA1, FGFR2, HNRNPA1P50, RNA5SP144, NR3C1, TRPM3, RNA5SP87, NFE2L3, PLA2R1, NRXN1, CLNK, UBBP1, NPAP1P4, SSUH2,
VN1R70P, SNORD123, PLA2G15, GPAT3, UVRAG, GANC, SLC10A2, PPARG, RAB9BP1, PRDX1P1, SULT1B1, BCAP29, RNA5SP148, BRINP2, LINGO2, RHOXF2B, ZNF257, SNX1, MINDY3, ANXA2P3, CR1, NOVA1, RPS15AP34, NKX3-1, CNN2P12,
EIF4BP4, EGFLAM, RELCH, BSND, RPL31P32, RNA5SP105, CETP, GABRG1, ZNF202, TDRD15, PRELID2, HNF1A-AS1, MIR6503, MIR1289-2, TTF2, TSHZ2, TAF1B, EPB41L2, HNRNPA1P57, BUD13, LOC101927078, CYCSP39, APOB, BAZ2B, PDK1P1,
HSPA8P5, FBP2, MAPK13, MTUS1, NDUFA5P6, DOK7, GS1-600G8.3, LOC101927676, MRPL42P4, CYP27C1, RORA, TNFSF9, ITGB1, MIR548F1, TRI-TAT2-1, PIK3C3, RIMS2, GSG1L, PKNOX2, PKD1L3, RNA5SP347, HLA-C, FTLP19, PGBD4P8, RPL18P4,
ARMH4, FTLP1, PDE4D, MTERF1, HMGB3P23, TDRG1, LOC102724761, PRKCQ-AS1, HNMT, RNU4ATAC2P, MTA3, MESTP2, GET1P1, CARF, PCED1B-AS1, ASGR1, CNTNAP2, PLA2G4A, CASZ1, APOH, SOBP, GRM1, PHTF2, DHODH, FTLP9,
FER1L6, RTF1, ADRA1A, TFAP2A, ANO5, GAPDHP56, CACNA2D4, KDF1, ATP6V0E1P4, DUSP22, LOC101929475, C12orf43, KCNMB2, SLC24A3, LOC157273, HSD17B7P2, LOC102724102, USP24, PTN, RNA5SP43, KRT18P63, RPL41P1, SND1, LOC101929468, GUSBP1,
DPYSL2, MTHFS, SS18, RPL21P65, TNS3, RPL22P7, NALF1, POU4F2, GRIK2, VKORC1P2, PA2G4P3, HSPA8P12, APOE, RNA5SP32, ANKS1B, COL13A1, SLC9A7P1, LINC00161, CNTN4, LINC00290, MYADML, DAPK1, TRANK1, FSAF1, IL6RP1,
EXOC3L2, AKR1C4, AADAT, LOC101929660, CCDC93, APOC1P1, MAPRE1P1, AHR, TYRP1, KCNIP4, RPL31P31, SUCLG2P2, HFE, LOC101927402, CDH4, LVRN, PPARA, IL20RA, ZNF90P3, LOC101927766, FAM169BP, PSRC1, LRFN2, AKR1B10P2, TRPC5,
DLGAP1, TLE2, LINC00457, PRR16, ROR1, ECI2, CACNA2D3, SAP130, DCLK2, EDA, CACYBPP2, MTRNR2L5, OR2C1, RPL5P19, ASTN2, PTPRD, ATP13A1, IRAG1, GALNTL6, SLC35F4, RBM43P1, HECTD4, RPL13AP15, MTND2P7, PGBD3P2,
GPD2, COL24A1, SYT10, ERBB4, RPL7L1P8, GATA6, DTNB, HMGB1P4, TUG1, PSMC1P11, CCDC102B, ANXA9, ZNF101, FSTL1, RPS20P25, RPL7P22, MTND3P4, ANK2, PCSK9, SYTL4, TRPA1, TRABD2B, ZPR1, TNIK, UNC5D,
PAMR1, EPHA6, SEPHS1P2, SURF6, SPMIP4, RNA5SP189, TLN2, FDCSP, CLEC10A, ARSI, FERD3L, COL11A2, HPR, DAB1, PABPC3, MACO1, SUZ12P2, RNU6-75P, UGT1A6, LMNTD1, HTR4, PHF20, DIAPH2, MTMR3, KCNE2,
ATP1B1, AGBL1, VAPB, SCGN, PES1P1, HLA-DRA, SV2B, KCNQ5, LOC101928989, MIR514B, ZNF37A, CARM1, MRPS31P1, CD200, CICP17, MRM1, MRPL1, ZNF123P, NUP153, PTPRU, MAP4K3, LINC00210, CD83, KCNA4, LYRM4,
ADAMTS12, HSPE1P20, TARBP1, VPS13B, FLJ13224, IGSF11-AS1, IL38, CERS6, POM121L12, ATP5PBP6, TEX47, RPL37P21, JRKL-AS1, TEKT5, TAC1, LAIR2, LINC01412, RPL23AP54, TAB2, INSIG2, RPL21P80, RPS26P39, ABHD17C, FBXW8, CHRNA5,
HULC, AQR, LINC00298, WWC2, BPGM, PHKG1P1, SYBU, TOMM40, HECW2, ABCG8, RPL23P10, SLC25A5P2, PPP1R3B, HCCAT5, ZFP36L2, GMIP, MMP9, EEF1A1P37, MGAT5B, IFNL3P1, LINC00705, MIR4303, OTUD4P1, HTRA3, TMSB4XP8,
PLXNA4, ELAC2, AFG2A, GFRAL, RPS24P4, RNA5SP173, MMP16, MMP13, CASC17, GCKR, COG2, REG4, SUMO2P5, KYNU, MTND2P21, FAM170A, GPAM, CUTC, OMA1, COL1A2, CACNA1S, HLA-DRB9, HTR2C, BRD7P1, MIR873,
MAST4, LINC00550, COX15, NELL1, MTND4P3, RPL35AP15, SEC63P2, CCSER1, UGT1A10, GLI2, PTGER3, ARHGAP28, RNA5SP299, TPI1P1, SNRK, GPC6, LINC01163, MAP3K2, ATXN2, LOC101928714, FECHP1, MIR4494, AMMECR1L, KCNG3, TMEM108,
TXNP2, ACTG1P13, IFNL3, MIR3685, FMO7P, GRINA, NPC1L1, RBFOX1, R3HDM2P2, FAM32DP, SULT1E1, PPP1R3A, ZNF209P, IL1RAP, RNU6ATAC3P, PCAT5, RPL36AP49, MBP, HERPUD1, EIF3IP1, USP1, RNF144A, MS4A4A, CIAO2A, ANXA2,
SBNO2, OTUD7A, C12orf71, TOMM20, UGT1A9, TPT1P9, HLA-DRB5, CBLN2, FHOD3, HGF, MFSD6, LIMCH1, DOCK1, LINC01139, PCDH19, MDGA2, SLC16A7, LINC00261, POLR1F, MELK, VEGFC, APOOP1, RNF175, LARP1, SLC22A1,
SCRG1, LINC01132, LRRC4C, MMRN1, ABCC4, HNF4A, PRL, ABCA5, JKAMPP1, ZNF98, CEP68, ZNF804B, DNAJC13, PBX4, MRPL35P1, GMPR, ZBTB18, UBXN2B, RNF150, IRAG2, LOC101929750, SPCS3, BRCA2, LDLR, RPL23AP37,
LPP, LMCD1-AS1, MIR4500HG, MIR3686, UST, CCDC34, SSX2IP, SIK3, YWHAQP9, RPS3AP52, OOSP1, CMTM6, DZIP1, LHX1, GPR26, ARHGAP32, ABRA, CSTF2, RIMS1, RNY4P22, ETAA1, L3MBTL4, BNIP3P27, ARL2BPP7, WNT9B,
STK33P1, ZYG11B, FAM222B, GBP2, EIF4BP3, TICRR, RPS2P27, SNX31, RNA5SP231, MIR4275, ATF6, PNPT1, TP63, MRPL2P1, DGCR5, RSL24D1, OR2BH1P, NRG3, ADK, HNRNPA1P74, ATP5MGP5, CILP2, RPL7P45, HNF1A, SGCZ,
HSP90AA6P, TIMD4, C10orf90, LINC01121, STARD13-AS, NR1H4, MAPK14, LINC00861, HRH1, RHPN2, UGT1A8, MANEA, MRPL3, VN2R20P, SSH1, CEACAM16, SPOCK3, ABO, RPL17P35, TMEM114, EHBP1, FADS2, IL1RN, MPDZ, RPL12P33,
FADS1, MITF, CXCL13, BBC3, KRT19P1, LOC643542, LINC00648, GABRB2, NIPA2P1, OSTCP4, BTLA, TRHR, HIGD1AP6, RHCE, TRAF3IP2, LARGE1, TRPS1, UGT1A5, IDS, MCTP2, GRID2, SPC24, PLG, RPL18P1, LARP7P4,
SMARCA4, MIR4675, ICE1, AFF2, BET1, PDCD6IP, COL15A1, APOC1, FLRT2, TRIM36, BRINP1, CSMD1, MAMLD1, HNRNPA1P4, FTOP1, TMEM207, RPL10P13, CCDC7, EEF1A1P21, MBD5, KDR, S1PR2, PGAM1P1, VDAC1P12, MIR921,
ELOCP18, BIN1, LINC01446, CDH13, HSPD1P6, DLG4, TMEM178A, TMEM178B, LINC00310, FHIT, ST6GALNAC3, OR2A5, LITAF, NAV3, MIR508, CLU, CIROZ, IGBP1P5, TTC34, MMP12, SALL3, GAS1, CD24, SEC16B, HS3ST3A1,
RFC3, SPATA19, PCNPP2, ANKRD34B, RAD17P1, RPS29P6, CALM2P1, NACAP2, PROC, TRAT1, MIR1204, MIR4475, CR1L, TMEM258, EVI5, RPL12P34, SNX5, LINC02872, ADRB2, IL17F, GABRG3, EEF1A1P26, AFTPH, FGF2, SNHG20,
MIR4300, CC2D2A, CDC42EP5, GFI1, CKS1BP5, RNY4P16, LOC100294145, DIAPH3, ARHGAP26-IT1, ANK3, GRXCR2, ANK1, KCNN2, STK32B, RPS7P4, DOCK6, SFTA1P, FAT1P1, SILC1, PTPRZ1, NPM1P19, COX6B1P7, SCFD2, TRAF3IP2-AS1, CDH11,
LDHAP3, LPA, ASB3, FMN1, TMEM232, DMD, TCP10L3, PLEKHO2, RNA5SP73, MESTP3, GATAD2A, RPS3AP9, AFAP1L1, PIK3C2B, ELAPOR1, PLPPR5, DCN, LINC01558, ZNF516, LSP1P1, OFCC1, RPL21P46, MIR6870, BMAL1, LMX1A,
TRMT112P7, HNF4G, PSD3, LINC01101, WFDC9, PGBD3P1, LY86-AS1, AKR1E2, CTBP2P5, SGCG, NKX2-6, AKR1B15, MRPS36P5, MTHFD2L, HDGFL1, CNTNAP5, LARGE-AS1, ATF1P1, LOC102724968, LINC00709, SMIM21, LINC00900, SMIM30, ZNF329, MIR3144,
ITGB6, ST3GAL1, UGT1A7, TJP2, WDR72, RPS27P4, PNPT1P2, RPL28P1, SRD5A3P1, POLB, CNOT6L, RETNLB, LMO3, HERC2P6, MROH7-TTC4, MIR7160, RPL26P19, LINC00944, ENG, MROH9, CTAGE1, ISCA1P6, ACTC1, MARK2P11, NCAN,
ATP5PBP4, STIM1, ST6GALNAC2P1, LINC02393, NALF1-IT1, RPS17P2, TMEM60, MTAP, LINC00607, GSDME, PPFIBP1, HNF1B, STEAP2-AS1, COL8A1, LOC101926964, SALL4P1, ACTBL2, VENTXP7, LINC00314, STK38L, HMGB1P46, GULOP, TCOF1, REV1, PTPRT,
LINC00706, TNMD, HNRNPRP2, BCL6B, CDH12, OR7E31P, SOX5, SYCP2L, LOC101928231, ABCG5, KIAA1328, ZNF965P, MIR6886, CAMKMT, RPL7AP28
